Organism: Homo sapiens
Source: miEAA, NPInter precursor

microRNAs (1):
- hsa-mir-32

microRNA set: ATP5F1
